Organism: Canis lupus familiaris
Source: Gene Ontology annotations
Aspect: molecular function
Evidence codes: IBA biological aspect of ancestor; IEA electronic annotation

Genes annotated directly (2):
- ITPA (inosine triphosphatase): enables, IBA; IEA
- A0A8I3MSK5: enables, IBA

GO term: XTP diphosphatase activity
Catalysis of the reaction: XTP + H2O = XMP + H+ + diphosphate.
Identifier: GO:0036222
Synonyms: XTP pyrophosphohydrolase activity; XTPase activity
Parent terms: is a nucleoside triphosphate diphosphatase activity
